Organism: Drosophila melanogaster
Source: ChIP-Atlas target genes
Method: ChIP-seq peaks within 1 kb of the transcription start site, averaged over public experiments; at most 1,000 genes are listed

Genes ranked by mean peak score (999):
sgll, CG2993, vap, CG12698, Sf3a1, Irc, dpr2, nemy, Ptx1, Eip75B, ro, T48, ORY, brwl, Abd-B, CG13896, CG31279, Drgx, Tpst, CG46311, CG18766, ap, Teh1, CG3358, bark,
mdy, milt, MtnA, CG8500, pyd, TM4SF, Galphaq, CG45086, NLaz, side-V, tou, bcd, RpS11, Bcat, en, cnc, Mekk1, mtd, Targ2, dco, Ugt316A1, Sfxn2, Der-1, Pp1-Y1, galectin,
Rubicon, toc, Vha68-2, Exn, Mur11Da, Dys, ps, CG4496, CG14085, Aldh7A1, mlt, CG14762, dikar, beat-Ia, Plp, Hml, CG14990, Pdk1, Rtnl1, Sfxn1-3, CG14275, vas, solo, TfIIS, dachs,
CheA29a, Pomp, RpL5, CG17490, caup, grn, Svil, tau, srp, IP3K2, CG1764, CG5455, nub, CG8927, Mur2B, Pfrx, CG33791, CG18170, CG12104, HisT, RpS10a, RpS3A, ss, Atpalpha, mtSSB,
bin3, drl, retm, frj, RpL30, inv, CG31909, pum, bab2, Dyrk2, Ald1, CG42810, CG13192, AGO2, wb, prage, emc, E(Pc), CG31798, CG17544, CG6329, cta, CG43693, gudu, CG5149,
lace, Fkbp59, RpL23A, vg, mub, Cyp6a16, Mdh2, CG7168, MCU, InR, Sox21b, zip, uzip, CG43658, Tpi, tow, RabGGTa, DIP-epsilon, CG13982, Syn2, Shrm, CheB93b, CG34253, CG32647, CG30283,
htk, Reck, Men-b, CG6051, RpL15, salr, CG13306, RpL41, NaCP60E, CG11360, CG9920, ftz-f1, CG3407, mtTFB1, Ccdc56, CG11658, SNF4Agamma, Ziz, Obp28a, vari, CG12502, Nubpl, CG42663, CycB, jdp,
pan, Naam, bves, Stt3A, Tlk, Rala, Socs36E, CG17681, tun, CG8249, aqz, trh, RpL38, vir-1, RpL31, CG12929, Ttc7, PGRP-LA, Tim23, Ptp99A, Fatp3, Dfd, CG46302, CG40439, FER,
CG40191, osp, Tep2, Fam92, IntS6, Rtel1, RpS27A, Ip259, mRpL13, anne, CG10602, Vm32E, THADA, Hers, ena, Spec2, RpL13A, CG9018, Dph4, ACXD, GstS1, Lpin, Snp, CG13501, cyst,
Idh, CG30467, jp, CG6154, Pcd, CG34296, CG32301, Mp, snRNP-U1-C, gukh, Dscam1, Fer3, nrv2, pug, Dr, CG46459, CG14683, Obp99b, CG6465, eEF1alpha1, CG42814, CG42813, Glyp, CG4259, Gdap2,
TER94, PDZ-GEF, Tollo, RpS15Aa, CG15747, aop, CG3651, Meltrin, rho, CG10492, CG2765, CG31076, CG31075, hth, CG8861, mbc, Nup98-96, Npc2b, CPT2, pico, Nup205, RpS4, MESR3, RpL13, Dref,
Adar, fray, CG7694, Nup93-1, Clic, stl, bchs, mura, RnpS1, alpha-Est10, mld, Or71a, kn, Dlg5, CG5886, CG4970, CG14545, stc, fwd, nxf4, CG13088, CG9932, mthl10, ttk, regucalcin,
Mef2, Esyt2, CG5292, pxb, Eh, cu, CG5916, Mic26-27, CG15531, shot, Rsbp15, CG4860, sr, MESR6, CG42514, Ntan1, tinc, sax, Nop17l, Alg1, mib1, Vha55, Snx3, nej, Lrch,
CLIP-190, Octbeta2R, GstT4, Reg-2, Gyf, CG3009, RpL21, shn, lbe, kuz, B4, RpS21, CG3104, E2f1, Cdc23, CG31683, CG18858, RpL7, Ripalpha, Imp, Sf3b3, CG6040, CG42553, CG11686, CG11629,
Ace, CG13430, BORCS7, eyg, Yeti, CG7120, eEF1gamma, CG11815, acs, CG5953, Tl, mor, Hel89B, RpS28a, Mgat2, Diap1, CG43711, Axn, Btk, l(3)80Fg, Cbl, mRpS6, Cip4, pbl, Lasp,
Dab, CG8281, CG43954, cora, bug, Diap2, Wdr62, Tim17b1, Sur-8, CG34280, CG34279, ec, tsh, Hr39, CG31626, kermit, RpL23, CG13531, RpL14, Nelf-E, Mocs1, Kcmf1, CG6310, Spf45, PolrMT,
Cpsf160, CG14339, Asx, Toll-7, Gycbeta100B, p130CAS, RpS16, CG4294, Jheh2, ths, Ir48c, caps, Su(z)2, Scr, Df31, RpL32, CG7943, l(2)k10201, Non1, CG31337, lama, CG46456, Adk3, CG32195, CG5290,
Abl, CG6565, Bdp1, Tig, Fic, CG13689, Tep3, CG7509, ABCD, PlexB, Aps, Nelf-A, CG3337, ems, mam, CG6966, lolal, alph, CG31041, CG13912, P5cr-2, CG5823, Atxn7, nolo, Ubc6,
psq, RpL26, Cyt-b5-r, CG3902, CG17928, ssp3, Ilp5, LanB2, CG7737, Nrt, tefu, Hsc70-4, klar, jar, CG32369, CG11883, CG10232, Liprin-gamma, disco-r, Gycalpha99B, CG7582, dmpd, CG34033, CG1648, wech,
alt, CG7655, RpL37-1, RpL10Ab, CG5946, CG11597, step, RpS8, RpL17, CG15514, PolA1, CG4238, Fntb, Sema1b, HPS4, CG42561, CG3036, Lac, CG10433, osy, Hsp70Ba, Fkbp14, CG10600, scrib, ppk12,
plum, Mbs, CG10344, snRNP-U1-70K, Pez, Cpr, cv-c, CG11837, CG33299, GAPcenA, CG7182, CG17570, cad, CG42724, CG10286, Ptpmeg2, ERp60, CG8036, CG42656, Ppa, Hil, CNBP, CG9945, CG9849, CG17486,
zf30C, Hrb87F, B52, Rcd5, CG11593, RpL11, capt, Tango14, Arp2, edl, CG5214, CG17734, smp-30, jvl, Oatp74D, CG6333, raw, Spn, mtgo, CG8306, Slmap, CG14464, CG12054, Sox14, nst,
CG2991, simj, gw, tx, RpS12, aus, CG13631, Adk2, Mad, CG31612, CG18135, Mpcp2, CG43246, CG43886, CG42445, HnRNP-K, Gdi, Naa35, speck, sty, RpS20, CG17271, nod, CG7920, CG32196,
CG10949, Arpc2, sea, osa, Trpm, Syx13, CG32117, CG12520, RpL3, CG6693, Glut4EF, Echs1, peg, jim, Prosap, Myd88, CG46395, lab, CG3748, CG32407, PXo, Aldh, Sqor, Vps16A, TrpRS,
Arc1, lobo, bbg, ND-AGGG, CG9328, eIF4E1, lectin-22C, Su(dx), Diedel, CG2310, D2hgdh, Rab32, trio, nero, Spt20, CG9205, CG1910, usp, CG4313, Actn, sick, pnr, ATPsynC, scny, Rap1,
CG3860, CG10376, CG10343, Sirt2, RpL34b, CG8132, CG6006, CG4360, CG2017, Top2, Sirt1, DnaJ-H, L2HGDH, Idgf3, CG10431, glob1, l(1)G0320, eEF2, RpS28b, Cdk4, CG4297, fipi, CG3294, chif, Piezo,
Oseg5, Acbp1, UQCR-Q, CG1544, Pdp1, CG8839, Trc8, Lnk, CG9988, CG10011, CG31687, ppk29, eEF5, Pgant4, Myo31DF, CG6094, mew, Nplp2, CG15742, CG17834, CDase, SPoCk, CG8925, msn, RpL8,
zfh1, dpp, CG10026, mnb, CG41378, ey, cpo, RN-tre, L, mEFTs, Dhc36C, EndoA, CG14292, CG10365, rogdi, Ggamma30A, Clamp, PAN2, CG17746, AIMP1, RpL24, CG31928, CG16957, Sgt1, CG31886,
robo2, pll, TfIIA-L, sgl, E5, mts, Rack1, kay, adp, CG5742, eca, CG32939, CG18542, unc-5, CG1416, CG9853, alpha-Est8, Unc-115a, CG9338, PolI, Cnx99A, CG7546, Sec61alpha, Daxx, CG5835,
Lamp1, Vti1b, Vha100-2, CG33465, Tsp42Ee, Tsp42Ed, CG31710, RtGEF, La, kek1, RpL27A, spirit, CG12065, CG34376, CG34288, mRpS26, CG13698, Sema1a, H, aux, CG9171, CG40045, CG31516, velo, RpS27,
Nup37, Sbds, Doa, CG3107, CG33229, svp, CG31688, CheA56a, CG30122, beat-Vb, CG2201, CG13334, Gdh, CG1142, kibra, Tak1, CenG1A, Mdh1, Cnot4, CG9289, CG14810, Maf1, H15, CG30278, vvl,
vig, RpS26, dnt, CG13086, CG10321, squ, grp, CG1927, myo, RpS29, hppy, RpS19b, Gapdh1, PolZ1, CG5854, CG2224, Fuca, CG11714, Kdm2, Npc2a, Got2, pnt, MED21, yps, Pi3K92E,
Gli, Sesn, CG46429, luna, CG18249, bun, Eip74EF, CG41128, CG31816, bip1, mop, Incenp, Br140, heph, Set8, CG2003, smg, PAN3, CG5087, CG32486, chinmo, vsg, Trl, SH3PX1, CG11964,
kra, SecS, His3.3B, Thor, mod, krz, alpha-Cat, SpdS, Hnf4, Calr, CG46339, tsr, sei, Agpat1, emp, CG3829, yip2, Ppn, lilli, Pura, RpS3, Hsp70Bc, Wdr92, Prestin, mfrn,
Gp93, Cpsf6, Xbp1, Gp150, CG46385, Lam, Hel25E, EcR, AOX3, GLS, CG10914, Dgp-1, CG44001, CG44000, CG33995, CG31650, pdgy, CG9030, jagn, Rab9, mthl14, Tctp, E(bx), Set2, CG1998,
Usp1, CG33453, scra, CG30065, CG1360, Prtl99C, Atg16, ana3, CG30022, l(2)34Fd, Rab14, CG17528, spz, Sfp26Ad, Gpdh1, glec, CycT, Arl4, Agpat4, par-1, REPTOR, PheRS-m, RtcB, Oli, cv-d,
IP3K1, dod, Sumo, ZnT63C, CG14968, Polr1D, Tm1, CG9663, mim, CheB42c, CG14907, pain, Ubc10, Lrrk, CG5033, otp, alphaTub84B, Tailor, Trx2, CG32032, dpr18, CG12395, QC, CG9062, CG13220,
SoxN, Shmt, Ncc69, CG8292, CG3726, Akr1B, CG6299, CG33494, rgr, Lnpk, RhoGAP18B, Ire1, Cyp9f3, Mrm2, Snx27, CG7785, mirr, CG1354, CG33170, CG33169, rl, RpLP1, RpL18, Neos, Prx2,
CG13690, shakB, Sec24CD, WASp, Ssl1, Chro, beat-IIIc, RpL19, Mcad, CG3776, Ank2, inc, Smg5, CG7530, Pen, kst, Pepck1, Drsl6, Drsl1, CG45087, CG10543, CG31522, RpS15, CG4927, Kank,
rempA, Tspo, Sap-r, CG41099, CG5707, ASPP, p24-2, da, Unc-115b, Rm62, GstD1, pho, Edg84A, crc, Mondo, CG31698, CG15404, Idgf6, Orp8, Tim17b, yem, Tpr2, Ctl2, Etf-QO

Factor: Lgr1 (Leucine-rich repeat-containing G protein-coupled receptor 1)
